Organism: Homo sapiens
Source: Harmonizome dataset DISEASES Text-mining Gene-Disease Association Evidence Scores
Set type: disease
Association: gene-disease associations from automated text-mining of biomedical literature
Measurement: association by text-mining

Genes (20):
HLA-DPB1, HLA-DPA1, TFDP3, HLA-DMA, POMC, HGS, CTSA, HLA-C, ACE, HLA-DRB1, ALPG, ALPP, ALPL, HLA-DRB4, HLA-DRB5, IL2, HLA-DQB3, CD4, CTSK, ACP3

Set: berylliosis
A pneumoconiosis that involves allergic response located_in lungs caused by inhalation of beryllium compounds. (Human Disease Ontology, DOID_10322)
